Set: SKOR2 NPSR1 positive cells in Cerebrum
Species: Homo sapiens
Database: Enrichr library Descartes Cell Types and Tissue 2021
Set type: marker genes of a cell type
Resource: https://descartes.brotmanbaty.org/bbi/human-gene-expression-during-development/

Genes (78):
- ABCA17P (ATP binding cassette subfamily A member 17, pseudogene)
- ADGRL2 (adhesion G protein-coupled receptor L2)
- AIPL1 (AIP like 1 HSP90 co-chaperone)
- API5P2 (apoptosis inhibitor 5 pseudogene 2)
- ARG1 (arginase 1)
- ARHGEF33 (Rho guanine nucleotide exchange factor 33)
- ATP2B2-IT1 (ATP2B2 intronic transcript 1)
- ATP2B2-IT2 (ATP2B2 intronic transcript 2)
- BSPH1 (binder of sperm protein homolog 1)
- CA8 (carbonic anhydrase 8 (inactive))
- CALB1 (calbindin 1)
- CFTR (CF transmembrane conductance regulator)
- CHRNA3 (cholinergic receptor nicotinic alpha 3 subunit)
- COL6A5 (collagen type VI alpha 5 chain)
- COL6A6 (collagen type VI alpha 6 chain)
- CORIN (corin, serine peptidase)
- DNAJC5G (DnaJ heat shock protein family (Hsp40) member C5 gamma)
- EBF3 (EBF transcription factor 3)
- ESRRB (estrogen related receptor beta)
- FAM153A (family with sequence similarity 153 member A)
- FAM153CP (family with sequence similarity 153 member C, pseudogene)
- FGF19 (fibroblast growth factor 19)
- FGF3 (fibroblast growth factor 3)
- FOXP4 (forkhead box P4)
- GNAT3 (G protein subunit alpha transducin 3)
- GPC3 (glypican 3)
- HAR1A (highly accelerated region 1A)
- HS3ST2 (heparan sulfate-glucosamine 3-sulfotransferase 2)
- HSPA12A (heat shock protein family A (Hsp70) member 12A)
- IL1RAPL2 (interleukin 1 receptor accessory protein like 2)
- IL22 (interleukin 22)
- ITPR1 (inositol 1,4,5-trisphosphate receptor type 1)
- KCTD8 (potassium channel tetramerization domain containing 8)
- KCTD9P2 (potassium channel tetramerization domain containing 9 pseudogene 2)
- LHX1 (LIM homeobox 1)
- LIN28AP2 (LIN28A pseudogene 2)
- LINC00353 (long independently transcribed non-coding RNA 353)
- LINC00559 (long independently transcribed non-coding RNA 559)
- LINC01047 (long independently transcribed non-coding RNA 1047)
- LINGO3 (leucine rich repeat and Ig domain containing 3)
- MED28P8 (mediator complex subunit 28 pseudogene 8)
- NDNF (neuron derived neurotrophic factor)
- NGFR (nerve growth factor receptor)
- NKX6-3 (NK6 homeobox 3)
- NPSR1 (neuropeptide S receptor 1)
- PCP4 (Purkinje cell protein 4)
- PDE11A (phosphodiesterase 11A)
- PDE1C (phosphodiesterase 1C)
- PMCHL2 (pro-melanin concentrating hormone like 2 (pseudogene))
- POSTN (periostin)
- PPP1R2P5 (protein phosphatase 1 regulatory inhibitor subunit 2 pseudogene 5)
- PRMT8 (protein arginine methyltransferase 8)
- PROP1 (PROP paired-like homeobox 1)
- PTGER3 (prostaglandin E receptor 3)
- RNA5SP51 (RNA, 5S ribosomal pseudogene 51)
- RNU6-1131P (RNA, U6 small nuclear 1131, pseudogene)
- RNU6-1175P (RNA, U6 small nuclear 1175, pseudogene)
- RORA (RAR related orphan receptor A)
- RSU1P3 (Ras suppressor protein 1 pseudogene 3)
- SKOR1 (SKI family transcriptional corepressor 1)
- SKOR2 (SKI family transcriptional corepressor 2)
- SLC18A3 (solute carrier family 18 member A3)
- SNOU13
- SPINT1 (serine peptidase inhibitor, Kunitz type 1)
- ST13P20 (ST13, Hsp70 interacting protein pseudogene 20)
- SUDS3P1 (SDS3 homolog, SIN3A corepressor complex component pseudogene 1)
- SYT2 (synaptotagmin 2)
- TAF4B (TATA-box binding protein associated factor 4b)
- TDRD5 (tudor domain containing 5)
- TFAP2A (transcription factor AP-2 alpha)
- TFAP2A-AS1 (TFAP2A antisense RNA 1)
- TRIM54 (tripartite motif containing 54)
- TRIM60P13 (tripartite motif containing 60 pseudogene 13)
- TRPC3 (transient receptor potential cation channel subfamily C member 3)
- WDR95P (WD repeat domain 95, pseudogene)
- WNT16 (Wnt family member 16)
- ZNF385D (zinc finger protein 385D)
- ZNF385D-AS2 (ZNF385D antisense RNA 2)
